posterior triangular nucleus
Mus musculus (genes given as human orthologs), Harmonizome dataset Allen Brain Atlas Adult Mouse Brain Tissue Gene Expression Profiles

Set type: tissue
Association: gene-tissue associations by differential expression of gene across tissues
Measurement: gene expression by in situ hybridization

High expression (1000):
BPIFB3, ACTL9, F13B, KRT15, NSMCE2, PTGER3, SLCO1B3, ARL5B, STAG3, MALSU1, WNT5B, DNAI1, TPX2, IL1RAP, CHFR, STOML3, RHBDL2, KNTC1, PRKD2, PEMT, GHDC, TXK, RCN3, ANGPTL2, AGR2,
FCER1A, CHDH, CXorf65, PALM2AKAP2, GTF2H4, PLEKHG4, KLHL25, TCF7L1, SYDE1, NOXRED1, BPIFA1, MICAL2, DUSP12, HAPSTR1, UTP11, TRADD, YWHAE, MINDY2, RGS16, SCAND1, FMO2, ZNF804A, PNMA5, NFE2L3, TAFA4,
COPG1, NCBP3, ARL5C, CD93, RNF111, AFAP1, PKDREJ, AP4B1, ADARB1, NUP37, CHRNE, SP2, SIN3A, FOXM1, CLEC14A, SPINDOC, CCDC70, CST8, WDR4, MYO15A, SLC25A26, RHOU, ENAM, PLEC, ZIC5,
ZNF22, SCUBE2, LAMA1, BOK, LCP2, REEP2, TNFSF18, RXFP2, SEMA5B, CHRNB2, NELL1, CACNB2, MB21D2, LCN6, TRIM65, SURF6, OSER1, CLMN, MORN5, EPHX2, ACKR3, CAVIN4, ZNF266, ADGRF5, NFAM1,
WRAP73, TDP1, MAP3K21, ADAMTS15, NGF, CLEC4M, OR4K2, WFDC1, PRDM6, C4orf51, SLC28A3, TSPAN14, TBCK, GPR12, SERPINE1, SYNJ2, SACK1G, OAZ3, DDX59, TMEM238, CENPP, GCKR, TUBB2A, CASP6, TNNT1,
MSH5, PIAS4, UGT2A1, HEXIM1, GALK2, GMNN, ZCCHC7, CDYL, PEX2, BOD1L1, APBB1IP, SPDL1, CTNND1, CLDN8, TMED1, XYLT2, PLCB4, IL18R1, NCAPG, NADK2, SLC22A2, RGP1, VASH2, PLXNB3, TPPP2,
TMC5, ZNF35, SCN2B, AGFG1, RNF138, KDM3B, IFT57, ECM1, RRP9, OR2C1, UCHL1, HOXC11, NME4, TUBB1, AMN1, RCSD1, CIMIP4, ATG4A, RIMOC1, PPARD, CENPC, POU4F3, TMEM273, SPATS1, ZNF143,
RC3H1, YWHAQ, MAP3K14, VANGL1, BTBD6, TSHB, HLF, PTPN11, C16orf46, PHAF1, CACNA1C, DUSP22, MMACHC, FOXH1, RNASEH2C, GPR4, SAMD5, TESMIN, SNX24, SIRT7, TBC1D22A, LRFN3, BCL7C, NRXN1, CTPS1,
ATAD5, CYP2C9, NCAPG2, TSGA13, LBR, HSF2BP, PPP2R5D, GGPS1, CDK1, POLE, REEP4, EML1, TFF1, CDK6, CENPT, ADRB1, GPR19, LIPI, ZPBP, SULT6B1, STAR, CHST3, RRAS, THOC1, PABPC5,
TAF2, EIF3A, CITED2, ARV1, DEPDC5, CIT, SLC35E2B, HES3, ENDOU, SYTL3, TMPRSS15, SLC12A8, LHFPL4, PDCD2L, IRAK1BP1, CHML, MRPL49, FEN1, NSMF, RAD54L2, FAM229B, CDAN1, SERINC4, MRPS28, UPK2,
WDR27, SFTPD, SRGAP1, PPP1R27, MAU2, USP48, KCNJ9, MYO5A, KPLCE, C8G, RSRC1, MTMR7, KCNC2, MTERF1, TMEM131, LHFPL6, VPS50, ATXN2, PCP4, PIAS2, BCOR, TSKS, FEZ2, OR4C45, CUTC,
LMTK3, ACYP1, BLNK, NSUN5, SLC23A2, GBA2, SLC29A1, CWC25, ARAP3, ACSF3, GDPD5, SORBS1, SPTLC2, PDP1, EML3, CBX1, OTOP3, RAB37, MYO5C, SUPV3L1, PCDHB12, GABRA4, IRAG1, SLFNL1, C1orf185,
BIRC7, FBXO17, METTL15, EVA1C, TMEM150B, AMN, SACK1F, DDX4, OR1I1, VWCE, SMCR8, CHRNA4, DIO2, TBC1D5, CMC1, CDC25C, PRKG2, MTBP, SECISBP2, NSMCE4A, DPY19L2, IL20RB, SHISA9, PRKCD, FABP4,
SDHAF2, CATSPERZ, NTNG1, DIXDC1, ELMOD3, CLPX, ZNRF4, C11orf97, RGS7, ELMO1, PFN3, SLITRK3, ADARB2, TSGA10IP, C18ORF21, ITIH4, SHC3, CTIF, FOXA2, DCBLD2, ZMAT4, NCF2, MECOM, TTF2, ADAMDEC1,
GFRA4, ZDHHC22, RASA4, EBP, BLM, ARHGEF2, SKA2, DESI1, ADPGK, SHC1, ADAMTS19, RSAD1, BHLHE23, PTPN3, ARID1A, PLOD1, MSR1, ERP27, SRFBP1, PUS7, CCDC136, CACNA1G, LRRTM1, AGBL1, IL13,
CACNG2, GABRD, C6orf120, ADAM11, FGF2, FAM20C, GJC1, POP7, GNAT2, PGM3, STYXL2, ACE2, DCTN1, GTF2IRD1, GPAA1, AKR1C4, SYT9, TCF7L2, DUOX1, CAPN10, DLL4, SLX4, SAFB2, CD8B, CYP46A1,
ATP2C1, DCAF11, TMEM150A, IFRD2, FERD3L, TTN, PHF12, ERCC8, NR2C1, PKD1L1, PDZD8, POR, PROM1, IRAG2, WNK4, ZNF569, ZBTB14, DAB2, MSANTD4, NFX1, ZSCAN21, GRID2IP, TIAM1, SFMBT2, NLRP2,
LOC152586, SH3D19, CCDC146, BMERB1, PTF1A, C3AR1, ZBTB12, CFAP53, HSPH1, TTC19, TBC1D25, EDN3, DCLK2, METTL13, TTLL7, CBY1, HMMR, RPAIN, AKAP13, ALG14, MSANTD3, FPR2, ALDH3A1, BNIPL, ASPRV1,
PLEKHM2, SHANK2, SIRT1, TDRD6, PRDX4, MRPS9, ZBTB6, IWS1, TAF3, ABCA13, AMOTL1, CCDC87, LARP7, REV1, FGF23, CYB5R2, PPARA, SLC17A5, UNC80, SEMA4D, RRAD, KIFC2, PRSS33, DEPDC1B, KRT79,
ERCC5, RAMP3, PI4K2B, CCDC102A, CCDC22, OR52I2, PNPLA1, RBM46, MCM5, CHST11, RBM48, NOL9, TDP2, UBE3D, NCDN, ADAMTS14, NPPC, RNF112, SLC25A13, ZFP92, SPRYD7, C19orf38, MS4A8, APC, ACBD7,
KCNRG, ANAPC1, SASH1, DRD3, ATP6AP2, KISS1R, SOX21, PDIA2, YWHAH, SLC16A13, RNASE10, GDF11, GPHA2, SHANK3, NUDT13, IL10, SLC35A4, SPSB3, CENATAC, RELL1, TANC1, KLK12, FZD2, TMEM45B, FRYL,
PLEKHG1, MADD, ASPG, CD79B, CIB1, TNFRSF11A, SLC6A18, CPM, GINS4, SLC22A14, SEPTIN10, NT5DC3, MGST3, GK5, NCF1, TOP1MT, SH2D6, KCNK18, PLCH2, NUSAP1, JAK1, DTL, GRM1, ATXN1, GGT7,
CDKL3, PCCB, ADNP2, RBMX, ZFP82, SPAG4, UNC119B, MRGPRD, SLC24A2, ERICH6, TBXT, SCAMP2, MTMR4, HDAC5, ABHD12B, CHST2, MYO1B, RGS8, HS6ST1, IL40, SHISAL1, RAB4A, ZFAND1, EVI2A, SPOCK3,
BARX1, LRTM2, ATP11C, MAN2C1, AKAP10, CTDSPL2, PPP1R14A, LIMA1, LCN9, TTC23L, SEPTIN7, CFAP96, EXOSC5, C1orf159, POLR2F, ZNF423, OR51D1, BMAL1, FGD3, ZNF385A, OSBPL3, SECISBP2L, HEPACAM, ZNF335, NECAB1,
XDH, HARBI1, SEPTIN5, CTNNAL1, UCN, PKP2, RAD23A, SOX17, TRPS1, GUCY2F, RTTN, SERGEF, ADAP2, ARID5A, GUSB, CHRNA10, SOCS6, KCTD11, ERO1B, PIGW, PRSS16, CHRNA1, SMARCD3, TMEM82, TGFBR3,
UNC5C, RHOBTB3, S1PR2, TBC1D8B, PALS2, SOCS2, TLCD4, FLNB, APIP, BCCIP, PTPN4, PCDHA9, PLEKHA4, FZD1, ZNF800, GATA1, PTOV1, GALNT17, ARSK, EGR4, TICAM1, PHTF1, FGF12, ITGAE, CADM4,
VWDE, RNF152, NCOA1, PHACTR4, USP44, PHEX, UBXN2A, SORCS2, GABRB2, CHIT1, CLMP, TSG101, UNC45B, FOXD4, ATP12A, ZNF449, TRIM59, CAPN13, RAP1GAP, NOXA1, FKBP14, PPP2R5B, CDC25A, DOCK2, CRYBG1,
H2AZ2, CARF, CTLA4, DYNLT5, PEAK1, RNF220, NAT8B, SH3BP4, KHDC4, TEX47, IFNB1, OPN3, ENAH, HDX, RIBC1, SPOCK1, IMPA1, BTBD2, WNK2, MPZL1, WNT3A, P2RY1, TBC1D14, CCDC159, GCFC2,
MTMR9, CTNNBIP1, BAX, NUP160, ANAPC7, C2CD3, RTKN, DSG1, IGF1R, NR3C1, DUSP23, KRTAP15-1, KPNA6, CD300LD, IL5, CENPI, SMAD7, RASGRP4, ADGRA1, UPK1A, PPP2R3A, NGRN, GSS, ADPRHL1, IL38,
ENTREP1, C9orf50, SLC38A5, PLEKHD1, C1QL2, PLK1, SNCB, LEMD2, TRIM31, SUGT1, ITGA7, ANKRD34C, TAS2R4, FAR2, LMNTD2, CNKSR3, SLC25A37, SLC12A3, MLEC, TDRD9, EIF4G2, IGSF23, STX5, XAF1, TRPM2,
ADA, CGA, NDUFS6, AHRR, STMN4, RORA, YBEY, PRRT4, PLA2G2F, LEF1, QRFPR, SDK2, PALLD, RBKS, CTH, CACNG5, IRF6, PACSIN3, PHKA2, NUFIP1, RAB44, ARHGAP21, RARG, MMP23B, NUP210L,
HAS2, NEK1, FAM161B, TMEM11, ERICH1, TMEM163, UPF3B, AVPI1, TYK2, TBK1, CACNB4, CHST9, BRAT1, PADI6, GRK3, MEI1, ABCA9, SUMO3, PTPMT1, MTX1, PTCHD3, EPHA2, CRYBB1, CLDND2, GALR2,
NCR1, LSS, GRIK1, DHX33, DYRK1A, GATC, UCN3, LAMA5, ZNF646, SEMA5A, ARPC1B, RIMS3, SPINK5, NSF, HOOK2, ALDOB, TSPO2, IYD, FRAS1, GAL3ST1, TOPBP1, SNPH, WTAP, C19orf67, IL2RA,
MED25, LTN1, RLN3, PPARGC1A, KCNJ2, MTR, GDF2, PSTPIP2, LRP2BP, TSPAN4, CTSF, PDS5A, FAM110B, THRAP3, ABCA3, SERPINB2, FOXK1, NCAPH, SLCO2A1, NAT2, USP13, SAMM50, PARVB, PNPLA3, AARS1,
PHACTR3, CSN3, SLITRK6, PMS2, ACSL5, APBB3, TOR1B, ARHGAP45, RAB31, NOTO, MAN2A1, KMO, LIPM, RHOB, GDPD1, LIX1, ACOT13, SULT1B1, UBASH3A, KCNA4, NALF1, MS4A2, TRMT10B, RIMS2, USP28,
ITGB2, LILRA5, CEND1, SEMA6A, RELA, KCNG2, MAN1A2, ARRDC5, PTPN14, CDKL5, CNOT6, ZNF394, ACTRT3, CTR9, ANKRD10, UBE2E1, AGPAT5, INSC, PLLP, CREG1, ZDHHC14, TOB2, BUD23, TADA1, ATF4,
BARD1, TSEN15, C11orf87, ORC3, OPN1LW, C1QL4, ATP8B2, VAMP7, CAPRIN2, HMX3, GNGT2, SPON1, THAP7, CDKN1B, SLC45A1, CITED1, TPD52L3, POU5F2, RANBP9, SLC9A1, OR2AG1, ADRA2B, ARFGEF2, C3orf18, PHC1,
SFRP2, LPAR3, FADS6, C2CD2, MICAL3, OR6S1, DKK2, INPP4B, CACNG4, LOC100505767, IL15RA, POLR1E, TRAPPC3, NECAP2, TSPAN9, SGF29, FKTN, CPA6, PRSS27, PTPN2, KITLG, SPDEF, IL13RA2, GAL3ST4, WRN,
SACK1B, DNAI7, S100A13, RBMS3, SHE, NCAPD3, SART1, TEDDM1, IL23A, KNL1, L1CAM, APOA1, LAPTM4A, ZNF43, MACC1, SUPT4H1, ATM, RMDN2, LRP2, GTSF1, RAP1GDS1, ANGPTL3, MEGF9, NIN, STYXL1,
WNT3, NSUN3, DLG3, TSPOAP1, ADAMTS4, LOC100130301, HAGH, EPC1, FZR1, DISC1, MRGBP, SMARCD2, ITGB3BP, HRH3, CSRP1, PKD2, MFAP5, DDHD2, NCEH1, PAXX, RASSF9, SUFU, SARNP, VRK1, ANKRD26

Low expression (592):
SPMIP5, LRRC58, CTDP1, C1orf21, STARD7, CCDC71L, SURF4, CYP2U1, B3GALT1, SLC35D1, PTGR1, PAK6, FANCG, CIMAP1C, NFIL3, RSU1, NAALAD2, GREB1L, ATL2, HYLS1, CNRIP1, GCA, TMEM255B, AOX1, ADRA2C,
ATAD2, SOCS3, TSN, TAS2R38, TOR1A, MICOS10, RIOK1, AKR1B1, SCAMP4, PHF6, EML5, DNAH9, DRC1, PSMB4, UBE2T, DRC11, MYCBP, IQCK, GALNT1, KBTBD12, CYP24A1, LRRC73, EPHX1, ZNF879, HSD17B14,
MFSD12, NRAS, KRT31, PACRGL, STARD3NL, RFC1, TSPYL5, HOXB6, CEP89, RIPK3, PANX1, CROCC, HM13, CD53, GDF1, DDAH2, CTDSPL, RCOR2, EXOC5, SLC47A1, OR7A17, RPS17, PDE6B, SUOX, HYPK,
NDST3, PCGF5, TMEM181, DNAAF6, RPS10, DIP2C, HPCAL1, LRRC14B, VKORC1, HIPK3, KDM5D, MESD, MAP9, NPR3, PSMD8, MAP3K8, GPR45, RAMP2, CFAP68, RHBDL3, IGLON5, MYL1, RHPN1, ATG12, H2AC15,
ZNF623, FCRLA, NEURL1, PEX11B, AKT2, ALPK2, YBX1, WDR12, TMEM109, TTR, STX12, DBT, ADRA1A, DENND3, ADGRA3, RPL35, KLHL42, PIGC, SH2D1A, NSDHL, USB1, PTK7, H2BC10, GML, SYNC,
MMP11, B3GNT2, AURKAIP1, TWSG1, PKD1L2, SMYD3, PSMB6, TRARG1, GALNT2, BRPF3, RPS6KA2, BRIP1, ESR2, CNTF, ASTE1, FANCD2OS, MRPS23, ZMAT2, SLC46A1, MCOLN1, PUDP, METTL3, NPY2R, ATF3, PMEPA1,
PILRB, EID2B, GBP7, LAMA3, PALS1, PKIG, NFIB, CHMP2B, PXYLP1, C10orf71, CSHL1, VANGL2, SCML4, DPP3, ABHD14A, BRCC3, RNF41, CDH23, SELL, GORASP1, HSF2, C12orf60, SLC25A36, OR6B1, ZBBX,
SPEF1, UTP25, STK4, PTEN, BOC, MIER2, TBC1D2B, TTC24, AP1AR, TRIM8, TRIM71, ALDH4A1, IFIT1, CDC73, CXCL10, RAPGEF4, PRDM9, XPR1, SLC10A5, C10orf90, CD164, LAIR1, ZNF799, TEX22, DNAJC9,
KLHDC8B, MGAT2, ZSWIM3, ADGRD1, PROK2, RPS27A, PDIA3, ANXA7, TP53I13, ERP29, SLC35F6, C8orf74, RAB5C, UTRN, FOSL1, FETUB, RNF19B, COG4, CNOT8, ZNF518A, KERA, DPPA2, ADH1C, SLC24A4, TMEM178A,
LRRK2, CCRL2, TRIB1, H1-3, SRMS, TMED3, OR4M1, NUBP2, SLC25A44, CFI, CALML4, PDIK1L, SEH1L, MYOF, RALGPS1, PDGFB, TAOK2, PCDHB2, EN2, EMP2, BSDC1, CHMP3, EPB41L1, ASB14, AGMO,
XKR7, NSMCE1, INSIG2, FHL2, KL, FAM184A, PRSS58, SYN2, OR9Q1, SNTA1, CCDC138, GCC2, PID1, TMEM9B, HLTF, GSE1, THUMPD2, LCN12, PITHD1, APOL2, DNMT3L, NUP93, FDXACB1, TOR1AIP1, PRDM5,
TMEM68, SNRPD2, C1GALT1, LAYN, MIOS, PIGF, SAT2, ACTR3, C2CD4C, ACE, PARN, ADGRG4, ACTN1, CHST15, CETN3, PTDSS1, WDR81, LTBR, UNC5A, LRRC8D, MAPK4, ANKRD33B, SLC27A5, XRCC4, RPN1,
SH3TC1, AVL9, GNA13, ODAD3, BTG1, PSMD12, DNAH6, GREM1, LAMTOR1, TTLL3, SARAF, P3H2, NUP98, CCDC80, STXBP5L, SGPL1, UAP1L1, SSBP3, ZNF446, MFSD11, ADAM32, RNF139, SLC39A9, AK3, A4GALT,
COLEC11, HDC, FAM90A1, CDK7, ASF1A, DOK1, TMCO1, SRGAP3, FGF6, CADM1, ADTRP, LXN, ERN1, METTL18, CTRB2, AGFG2, KCTD20, MSH3, LOC100132146, SPEF2, PPIH, TADA2A, XRN1, PRELID2, C16orf54,
NEK2, TAF11, SNX11, MESP2, PRDX6, PRSS22, SENP1, SPEM2, LURAP1, GIMAP4, TBC1D24, ZNF474, DUSP18, CTBS, MAP3K19, RAB3B, NEK5, BMP3, SCG3, S1PR4, HPS4, RHOF, DGKD, GLG1, PTS,
LIN9, HOXC9, CRYBG2, LAPTM4B, TMEM266, AP3B1, NIPAL1, LTC4S, PFKFB3, QTGAL, RABGAP1, EDEM1, TAS2R46, TAAR6, TINAGL1, VPS26B, PLET1, FDFT1, PPP2R1B, KLHL34, SLC31A2, CFAP97, TMEM37, SUSD3, RPS2,
EPB41L5, TSPAN31, TMEM69, CCR8, ZDHHC13, SYCN, TMEM121, OMD, PHC2, ROCK1, TMED4, RBPMS2, CLPB, USP46, MAP2, TLN1, DRC10, IL16, RPL12, DGKB, NFYA, GAS2L3, ZFC3H1, CFAP54, SYCE3,
NDUFAF7, CCDC93, MAP2K1, RSPO2, FIBCD1, FAM209B, TBC1D19, SLC9A6, ZNF593, DCUN1D5, PDIA4, BTK, CIBAR1, RFX3, RIPK2, PRPF38B, IBA57, CLYBL, CLDN6, PCGF1, MBD3, ARMH3, FXYD1, LY86, SLC30A3,
EXOC7, PARPBP, SUCLG2, B3GAT3, SGSM2, TRPC6, WBP1, SH2D7, XCR1, RNPS1, RRM2B, PI16, CCDC38, ATP1A1, CYP3A7, BYSL, PARM1, AP1G1, XPA, LSM10, COX6A1, PLPP4, AVPR2, GPX1, TMEM190,
IGF2R, PNMA8B, SCPEP1, GABRA2, MUSTN1, IFNE, MOB1B, PFDN4, PPP1R10, FOXRED2, DUSP4, NXN, PRKX, BNC2, P2RY10, SH3RF1, MPP4, SP8, LEO1, CACNG3, EIF4E3, DCTD, TSPAN13, LMAN2L, COQ3,
COL6A1, DHFR, DLGAP5, DNAL1, OR13D1, LOC728637, MINDY1, TNPO1, IL21R, DPM2, ADORA2A, TBX3, MRGPRG, HMOX1, CCKBR, DSP, CUL7, WASF1, CDC42BPG, TIMM17B, MACO1, GFUS, MRGPRX3, MTM1, ZNF559-ZNF177,
GNS, EBPL, PTPRR, EVX1, KRT80, SUPT6H, PRKAR2A, WWP2, MIA2, BRDT, RUBCNL, KRCC1, VPS35, AMER3, STOM, KBTBD2, RBM47, RYR2, EBNA1BP2, JPT1, IFT81, PPP1R9A, BCO1, CDK5RAP1, DUSP2,
DCX, MIDN, B3GNT7, CRBN, SMG8, MRPL38, MEST, STK40, HNRNPA2B1, EGFLAM, FST, ACTG1, NAGA, MAML3, ABI2, POP5, C1orf35, SLC12A6, KICS2, CLN8, PJA1, ESS2, PTGS2, VRTN, ONECUT2,
BCAS2, VSTM4, UBXN7, CDC42BPB, TMED9, KCNA3, METTL4, TMEM205, GET4, TMPRSS11D, DKK3, ACCS, AKR1D1, SRP14, XBP1, REV3L, LATS1
